Organism: Rattus norvegicus
Source: Gene Ontology annotations
Aspect: biological process
Evidence codes: IDA direct assay; IEA electronic annotation; IEP expression pattern; IGI genetic interaction; IMP mutant phenotype; ISO sequence orthology

Genes annotated directly (24):
- Abcc9 (ATP binding cassette subfamily C member 9): acts upstream of or within, ISO | involved in, IGI with Kcnj11 PMID:26621776; IGI with Kcnj11 PMID:28842488; IEA; ISO
- Ampd1 (adenosine monophosphate deaminase 1): involved in, IDA PMID:9730972
- Asph (aspartate-beta-hydroxylase): involved in, ISO
- Dntt (DNA nucleotidylexotransferase): involved in, IDA PMID:3272345
- Enpp1 (ectonucleotide pyrophosphatase/phosphodiesterase 1): involved in, ISO
- Entpd1 (ectonucleoside triphosphate diphosphohydrolase 1): involved in, IEP PMID:20223894
- Fbn1 (fibrillin 1): involved in, IEA; ISO
- Hspd1 (heat shock protein family D (Hsp60) member 1): involved in, IEP PMID:16178011
- Kcnj11 (potassium inwardly-rectifying channel, subfamily J, member 11): involved in, IGI with Abcc9 PMID:28842488; ISO
- Nt5e (5' nucleotidase, ecto): involved in, ISO
- P2rx1 (purinergic receptor P2X 1): acts upstream of or within, ISO | involved in, IEA
- P2rx2 (purinergic receptor P2X 2): acts upstream of or within, ISO | involved in, IEA
- P2rx3 (purinergic receptor P2X 3): acts upstream of or within, ISO | involved in, IEA
- P2rx4 (purinergic receptor P2X 4): involved in, IEA; ISO
- P2rx5 (purinergic receptor P2X 5): involved in, IDA PMID:12237343; IEA
- P2rx6 (purinergic receptor P2X 6): involved in, IEA
- P2rx7 (purinergic receptor P2X 7): acts upstream of or within, ISO | involved in, IDA PMID:8614837; IEA; ISO
- Pklr (pyruvate kinase L/R): involved in, IDA PMID:11104754
- Plcg2 (phospholipase C, gamma 2): involved in, IDA PMID:8958450
- Pten (phosphatase and tensin homolog): involved in, IEP PMID:17132626
- Slc8a1 (solute carrier family 8 member A1): involved in, IDA PMID:17466270
- Sphk1 (sphingosine kinase 1): involved in, IEP PMID:17200676
- Src (SRC proto-oncogene, non-receptor tyrosine kinase): involved in, IEP PMID:21063895
- Trpc3 (transient receptor potential cation channel, subfamily C, member 3): involved in, IEA; ISO

Genes annotated directly: acts upstream of or within, ISO (5):
- Sell (selectin L)
- Casp1 (caspase 1)
- Il1b (interleukin 1 beta)
- Kcnj8 (potassium inwardly-rectifying channel, subfamily J, member 8)
- Panx1 (Pannexin 1)

Complexes and other annotated entities (1):
- Inward rectifying potassium channel complex, Kir6.2-SUR2A: involved in, IMP PMID:26621776; IMP PMID:28842488

Further genes annotated to more specific terms (14):
- P2ry12 (purinergic receptor P2Y12)
- Top2b (DNA topoisomerase II beta)
- Trpm4 (transient receptor potential cation channel, subfamily M, member 4)
- Taf1 (TATA-box binding protein associated factor 1)
- Pdxp (pyridoxal phosphatase)
- Serpine1 (serpin family E member 1)
- Hsp90b1 (heat shock protein 90 beta family member 1)
- Sod1 (superoxide dismutase 1)
- Ssh1 (slingshot protein phosphatase 1)
- Trpv1 (transient receptor potential cation channel, subfamily V, member 1)
- Ccl2 (C-C motif chemokine ligand 2)
- Ptgs2 (prostaglandin-endoperoxide synthase 2)
- Cib2 (calcium and integrin binding family member 2)
- Ryr1 (ryanodine receptor 1)

GO term: response to ATP
Any process that results in a change in state or activity of a cell or an organism (in terms of movement, secretion, enzyme production, gene expression, etc.) as a result of an ATP (adenosine 5'-triphosphate) stimulus.
Identifier: GO:0033198
Synonyms: response to adenosine 5'-triphosphate; response to adenosine triphosphate
Parent terms: is a response to purine-containing compound; is a response to organophosphorus; is a response to oxygen-containing compound
Child terms with annotated genes: cellular response to ATP (17)
